Factor: CBP (sarcoplasmic calcium-binding protein)
Species: Drosophila melanogaster
Database: ChIP-Atlas target genes
Method: ChIP-seq peaks within 5 kb of the transcription start site, averaged over public experiments; at most 1,000 genes are listed

Genes ranked by mean peak score (999):
ORY, shot, Hsp70Ba, CG5608, CG13917, ps, lbe, apt, ush, inv, noc, Pde8, bun, pum, cpo, mura, RnpS1, CG9386, BckdhA, elB, 18w, fz, Nost, Glyp, CG4259,
Kr-h1, ham, lola, CG45075, Mef2, Ntan1, kay, cnc, scyl, Rac2, CG14835, jvl, caps, sea, fabp, sphinx1, dve, bi, Trf2, tio, pdm2, ap, CG33798, unc-4, nub,
Hsp70Bb, Mrp4, sd, tai, ttk, GstE12, CG3894, osa, Pxt, Hsp70Bc, ct, mub, Ssdp, CG7985, Mob2, skd, Pdss2, CG10584, CG12848, Tlk, disco-r, CG8509, tara, mam, smp-30,
upd1, CG6023, CG7362, CG43815, CG6621, Adk3, Ptx1, oc, fng, disco, ptc, IP3K1, klar, klu, CG12290, KP78b, Eip75B, CG1421, CG11629, Hsp70Bbb, Hsp70Ab, Hsp70Aa, aurA, CG3281, pdm3,
pnt, Svil, Blimp-1, Orc4, CG12849, CG42693, spri, trbl, CG31522, Unc-76, Reg-5, ETH, H15, Jupiter, E5, KP78a, psq, spin, CG9932, mts, Rack1, salm, grn, Antp, pnr,
tacc, brk, dome, Ubqn, Hers, D1, Pdrg1, Pal1, CG1492, CG16903, sob, CG17834, Glut4EF, CG5953, btd, Ten-m, mirr, Best1, emc, Su(z)2, kl-5, Rtnl1, Atpalpha, sbb, Psc,
Sox14, PPP1R15, sesB, Ant2, tna, SREBP, Gyc76C, CG42637, mid, Rgl, shep, Phf7, eIF1, RpL28, Larp4B, tun, CG8249, en, Dscam1, zfh2, bbg, Ppa, hth, CG9171, CG7239,
CG14005, Tm1, Vsx2, trh, srp, Abd-B, drm, CG45218, Sfp26Ad, Gpdh1, for, Thor, shn, ftz-f1, CG31693, Tet, MYPT-75D, jim, Toll-7, Eip74EF, CHES-1-like, Oatp74D, CG6333, caup, Rab35,
msi, CG43439, CG32388, pkaap, crp, CG11034, mor, Hel89B, knrl, tsh, spz, CG43935, red, CG43736, Pax, CG13085, Alp12, trx, Pdp1, sty, jing, yuri, ogre, L, unc-5,
Obp99c, CG6424, CG46315, mex1, Dr, CG31626, Snoo, Hr39, Grip91, Dfd, Sesn, CG46429, Alg3, MsrA, omd, flfl, Hr3, corto, eyg, CG32102, CG10616, CG13454, RpLP0-like, Jra, 14-3-3zeta,
a, CG11269, PRL-1, Rala, CG31798, CG17544, tkv, wrapper, InR, Lim1, Nadk1a, bou, Indy, CG12730, fray, CG7694, fz2, jbug, gom, vri, Ppcs, Liprin-gamma, Moe, CG8157, gdl,
CG4496, amn, CG18371, Traf4, CG32369, Pdk1, gdl-ORF39, Spindly, IFT57, zfh1, anchor, Vps60, Diap1, CG6962, Hsp110, CG6661, CG1806, Nsun5, CG42359, Myc, aop, RNASEK, THADA, CG46309, CrebA,
CG42788, SNF4Agamma, Galphai, sqz, Lac, CG10939, sima, ctrip, fru, larp, REPTOR, CG1907, CG1090, tou, eIF4A, Plp, CG43248, Dys, fw, MFS10, chic, aralar1, CG13244, CG32638, CG15717,
NFAT, Rtf1, CG5104, Vha16-1, Nt5b, cindr, cos, Or71a, Fmr1, CAH7, mys, fs(1)h, Imp, Dsp1, CG9921, CG9919, Or85f, Snx27, raw, ImpL2, bab2, CG14589, sgg, mthl5, dj-1beta,
EcR, sm, wts, mTerf3, BNIP3, Trap1, Bap170, vas, solo, ck, TfIIS, CG33679, lawc, mtTFB1, crim, Ccdc56, CG11658, Hnf4, CG4080, mtgo, galectin, CG34328, lace, Pkn, mld,
CG13625, CG12896, PIG-T, CG31729, CG16824, eIF4E1, TP53INP, wnd, Delta, RanBPM, geko, Leash, CG14696, Cpr67B, CG1146, puf, ash2, CG6695, CG31125, CG7231, CG32264, p, Unc-115a, CG46397, C1GalTA,
upd2, dmrt99B, Pgk, Bacc, Vha55, Snx3, Not10, FER, CG7156, 14-3-3epsilon, dbr, Cda5, CG33144, CG11779, CG31368, dsx, Ziz, Obp28a, kibra, SoxN, bel, Mbs, Hipk, Sarm, Syp,
rhea, stv, mod(mdg4), Prps, crol, Trl, CG42507, CG31815, Men, CG2059, CG1677, CG42753, tal-AA, tal-3A, tal-2A, tal-1A, rib, CG11883, par-1, Pvf1, CG9674, Vsx1, nudC, Dad, pre-mod(mdg4)-O,
pre-mod(mdg4)-N, pre-mod(mdg4)-AA, Ip6k, ph-d, Pino, Exn, sog, Rho1, CG8414, CG43051, His2B:CG33868, CrebB, Set2, CG1998, bnl, CG31459, ems, CG34310, grh, CG7101, Raf, Bcat, ro, CG5500, Mettl3,
KrT95D, T48, PGRP-LC, Meltrin, Pepck2, kis, Mhcl, Srrm234, wit, Faa, CG32259, Fkbp14, CG46395, mip40, Tab2, Fkbp12, RpL23A, CG7974, His2A:CG33865, His2A:CG33862, His2A:CG33850, His2A:CG33847, His2A:CG33844, His2A:CG33841, His2A:CG33838,
His2A:CG33835, His2A:CG33832, CG8032, Zasp52, CG33465, Akt, IntS6, Rtel1, CG8155, Arf6, ninaE, CG4733, Ccs, Btk, E2f1, CG3368, mab-21, pes, aux, AANATL4, TAF1C-like, MESK2, RabX5, mrt, glec,
Tim17a2, Hph, GstD4, GstD3, MFS14, hppy, cora, CG7137, wrd, Prx5, CG7215, CG4313, CG3764, CG10089, BTBD9, Atg8a, Cbp20, CG7218, opa, lectin-37Db, RpL7-like, JhI-21, CG34164, Spn, CG13930,
GstD2, GstD1, CG4362, Orp8, CG12769, Vti1b, Vha100-2, GstD9, GstD10, Nup44A, CG14659, CG14658, ACC, Mpcp2, CG43246, Abl, His4:CG33909, His4:CG33905, His4:CG33903, His4:CG33901, His4:CG33889, His4:CG33887, His4:CG33885, His4:CG33883, His4:CG31611,
His3:CG33866, His3:CG33863, His3:CG33860, His3:CG33857, His3:CG33854, His3:CG33851, His3:CG33848, His3:CG33845, His3:CG33842, His3:CG33839, His3:CG33836, His3:CG33833, His3:CG33815, His3:CG33812, His3:CG33809, His3:CG33806, His3:CG33803, His3:CG31613, Pcif1, CG11396, CG5290, gish, HmgD, gro, E(spl)m8-HLH,
foxo, croc, cic, abd-A, elav, Phs, His3:CG33830, His3:CG33827, His3:CG33824, His3:CG33821, His3:CG33818, CG45428, CG11226, brat, smg, CG5087, bru2, ced-6, Sap130, Atg1, E(spl)m7-HLH, CG12768, aqz, IscU, CG8379,
CG8369, Bicra, mamo, PAN3, CG34148, wun, P5CDh2, CG6656, CG31178, CG31038, CG31431, sim, cad, CG15772, His2B:CG33904, His2B:CG33898, His2B:CG33896, His2B:CG33894, His2B:CG33892, His2B:CG33890, mbl, CG13907, CG32365, CG32110, His1:CG33831,
His1:CG33828, His1:CG33825, His1:CG33822, His1:CG33819, His1:CG33816, His1:CG33810, scny, Ppat-Dpck, Pef, spi, velo, Txl, His1:CG33813, His1:CG31617, CG11825, RhoGAP18B, LPCAT, Camta, unc-119, wun2, Moca-cyp, RhoL, CG7530, numb, Mapmodulin,
Elk, Eip63E, rpr, CG14434, Tengl3, Tengl2, Tengl1, Tim17a1, Acsl, CAP, AGO1, how, Ent1, His1:CG33864, His1:CG33849, His1:CG33846, His1:CG33843, His1:CG33840, His1:CG33837, CG34159, Tango11, CG30398, RpL7, Ripalpha, His1:CG33852,
His1:CG33807, dah, Agxt, CG42340, CG3918, CG3342, lectin-22C, Su(dx), CG42296, rdx, His1:CG33801, CG32486, alpha-Man-Ia, mRpL53, CG33155, Sar1, CG30403, jar, CG6912, Gadd45, HDAC6, CG9114, Tsp42Ea, CG30159, Tret1-1,
bab1, CG15773, SIFaR, Tob, eff, Inx7, Ptpmeg2, Vps24, Suv3, MP1, trsn, cyp33, RpL18A, MESR4, CG34194, CG7878, Mes2, Sur, CG15211, CG8149, COX7AL2, CG9550, CG31637, His2B:CG33910, His2B:CG33902,
CG42489, Cypl, BORCS6, CG9547, Galphao, PGRP-LA, Slbp, Unc-115b, Cdc14, LanB1, CG10543, rdhB, Orai, Kdm2, otp, CG31145, CG13868, RhoGEF2, CG43328, edl, Alh, His2B:CG33908, His2B:CG33906, His2B:CG33900, His2B:CG33888,
His2B:CG33886, His2B:CG33884, His2B:CG33880, His2B:CG33878, His2B:CG33870, Mkp3, CG8306, CG5089, His2A:CG33808, moody, ZC3H3, Ugt302K1, Ugt302E1, Ugt302C1, retm, frj, erm, AdamTS-A, adp, His1:CG33804, ben, CG4757, Sox21b, tmod, CG6933,
fal, Gbs-76A, fus, Ste12DOR, CG11050, CG13252, px, dnt, CG13086, sowah, Tollo, CG4020, CG2865, RpL30, E23, CG8838, hiro, RabX6, CG32483, Samtor, CG3565, CG3386, tin, Elp6, Dic1,
robl37BC, CG17145, yin, CG3548, CG13587, ATPsynF, Scr, TER94, Drat, egr, CG1371, peo, lolal, Naus, CG10914, btsz, ebd1, olf186-M, mtd, rtv, CG33523, CG43658, CG9663, CG3277, CG14502,
Der-1, hll, Dlic, CG17129, Gfat2, Dpit47, Adf1, CG43389, tej, whd, mrj, ctp, Pp2C1, dlg1, fzr, mthl14, E(bx), sqd, rin, Tsen34, dikar, Frl, CG6833, CG13484, dally,
CG31406, Gpo2, Cyt-b5, wg, Hex-A, CG12581, GstE9, PCB, Ntmt, CG30010, spen, Wdr62, Inx2, CG42354, Eip93F, CG33635, l(1)G0469, Prp16, pnut, atos, siz, atl, Wsck, Syx18, Xrp1,
ph-p, CG6329, CG31223, Adss, eIF4G2, CG34355, CG33111, Ets21C, CG43163, grp, Synd, ttm2, miple2, miple1, CG32845, MtnF, Mgat4a, His2A:CG33829, His2A:CG33826, His2A:CG33823, His2A:CG33820, His2A:CG33817, His2A:CG33814, His2A:CG31618, fl(2)d,
CG13339, Tango5, CG32668, squ, Gdap2, CG30089, jumu, Inx3, His2B:CG33882, His2B:CG33876, His2B:CG33874, His2B:CG33872, trbd, Df31, Ac3, D2hgdh, DJ-1alpha, Akap200, hid, blot, pdgy, sba, Ndc1, CG31141, cwo,
CG33474, spir, mael, SMSr, NimC3, EMC4, CG10365, dmt, TfAP-2, Shmt, CG3726, CG13506, Shrm, CG4045, CG4025, Socs36E, CG17681, CG15155, lbl, comm2, Tis11, CG9044, CG17991, orion, CG15908,
smid, CG6287, CG33552, CG31807, Prx6c, olf413, CG6163, dgt3, Prosalpha3, sr, CG18367, CG9447, rau, CG44574, CG33725, CG5783, NaCP60E, regucalcin, FoxK, CG5888, comm, msb1l, Tpc2, RpL41
